GO term: zinc ion import across plasma membrane
Species: Macaca mulatta
Database: Gene Ontology annotations
Description: The directed movement of zinc(2+) ions from outside of a cell, across the plasma membrane and into the cytosol.
Identifier: GO:0071578
Synonyms: zinc II ion plasma membrane import; zinc II ion transmembrane import; zinc import; zinc ion import into cell; zinc uptake
Parent terms: is a zinc ion transmembrane transport; is a inorganic cation import across plasma membrane
Aspect: biological process
Evidence codes: IBA biological aspect of ancestor; IEA electronic annotation

Genes annotated directly: involved in, IBA; IEA (4):
- SLC39A11 (solute carrier family 39 member 11)
- SLC39A14 (solute carrier family 39 member 14)
- SLC39A6 (solute carrier family 39 member 6)
- SLC39A8 (solute carrier family 39 member 8)

Genes annotated directly: involved in, IBA (7):
- SLC39A1 (solute carrier family 39 member 1)
- SLC39A3 (solute carrier family 39 member 3)
- SLC39A12 (solute carrier family 39 member 12)
- SLC39A4 (solute carrier family 39 member 4)
- SLC39A2 (solute carrier family 39 member 2)
- SLC39A10 (solute carrier family 39 member 10)
- SLC39A5 (solute carrier family 39 member 5)
